# apoptosis: absent (hydrogen peroxide)

Organism: Saccharomyces cerevisiae S288C
Source: Saccharomyces Genome Database phenotype annotations

Genes whose perturbation gives this phenotype (1):
- NMA111 (Nma111p): null, classical genetics PMID:14657274

Parent terms: is a apoptosis: absent
